parastremmatic dwarfism
Mus musculus, Alliance of Genome Resources disease annotations

An osteochondrodysplasia characterized by severe dwarfism, kyphoscoliosis, stiffness of large joints and bowing and twisting of lower limbs that has material basis in heterozygous mutation in the TRPV4 gene on chromosome 12q24.11.

Identifier: DOID:0111539
Synonyms: parastremmatic dysplasia
Parent terms: is a autosomal dominant disease; is a scoliosis; is a intellectual disability; is a osteochondrodysplasia; is a kyphosis; is a Dwarfism
Evidence codes: IEA electronic annotation

Associated genes (1):
- Trpv4 (transient receptor potential cation channel, subfamily V, member 4): implicated via orthology, IEA based on TRPV4 (Hsa)
